cortical microtubule cytoskeleton (GO:0030981)
Gallus gallus, miEAA, GO Annotations indirect mature

microRNAs (2):
- gga-miR-199-5p
- gga-miR-23b-5p
